Organism: Mus musculus
Source: Mouse Genome Informatics, Mammalian Phenotype annotations of single-gene genotypes

Genes whose perturbation gives this phenotype (26):
- Pole (polymerase (DNA directed), epsilon): Pole<tm1.1Bdp>/Pole<tm1.1Bdp> PMID:19805137
- Suz12 (SUZ12 polycomb repressive complex 2 subunit): Suz12<Gt(Betageo)1Khe>/Suz12<+> PMID:25119042
- Becn1 (beclin 1, autophagy related): Becn1<tm1Blev>/Becn1<+> PMID:14638851
- Trp53 (transformation related protein 53): Trp53<tm1Tyj>/Trp53<+> PMID:11696456; Trp53<tm1.1Awbr>/Trp53<tm1.1Awbr> PMID:21411755; Trp53<tm1.2Awbr>/Trp53<tm1.2Awbr> PMID:21411755
- Lpo (lactoperoxidase): Lpo<em1Zlu>/Lpo<em1Zlu> PMID:34127712
- Slc29a3 (solute carrier family 29 (nucleoside transporters), member 3): Slc29a3<tm1Lex>/Slc29a3<tm1Lex> PMID:22174130
- Flt3 (FMS-like tyrosine kinase 3): Flt3<tm2.1Dosm>/Flt3<+> PMID:24255108
- Ing2 (inhibitor of growth family, member 2): Ing2<tm1.1Ccha>/Ing2<tm1.1Ccha> PMID:21124965
- Crebbp (CREB binding protein): Crebbp<tm1Dli>/Crebbp<+> PMID:10673499
- Stk4 (serine/threonine kinase 4): Stk4<Gt(AJ0315)Wtsi>/Stk4<Gt(AJ0315)Wtsi> PMID:19878874
- Fasl (Fas ligand): Fasl<gld>/Fasl<gld> PMID:19794494; Fasl<tm1.1Ast>/Fasl<tm1.1Ast> PMID:19794494
- E2f1 (E2F transcription factor 1): E2f1<tm1Njd>/E2f1<tm1Njd> PMID:8653789
- Dclre1a (DNA cross-link repair 1A): Dclre1a<tm1Rleg>/Dclre1a<tm1Rleg> PMID:16260620; Dclre1a<tm1Rleg>/Dclre1a<+> PMID:16260620
- Abraxas1 (BRCA1 A complex subunit): Abraxas1<tm1.1Bwng>/Abraxas1<+> PMID:25066119
- Prdx1 (peroxiredoxin 1): Prdx1<tm1Rave>/Prdx1<tm1Rave> PMID:12891360; Prdx1<tm1Rave>/Prdx1<+> PMID:12891360
- Nsmce2 (NSE2/MMS21 homolog, SMC5-SMC6 complex SUMO ligase): Nsmce2<Gt(AA0032)Wtsi>/Nsmce2<+> PMID:26443207
- Trp63 (transformation related protein 63): Trp63<tm1Fmc>/Trp63<+> PMID:15837625
- Rcbtb2 (regulator of chromosome condensation (RCC1) and BTB (POZ) domain containing protein 2): Rcbtb2<tm1.1Xyw>/Rcbtb2<tm1.1Xyw> PMID:26291700; Rcbtb2<tm1.1Xyw>/Rcbtb2<+> PMID:26291700
- Cdkn2a (cyclin dependent kinase inhibitor 2A): Cdkn2a<tm1(GFP)Cjs>/Cdkn2a<tm1(GFP)Cjs> PMID:14665695
- Cdkn1a (cyclin dependent kinase inhibitor 1A): Cdkn1a<tm1Tyj>/Cdkn1a<tm1Tyj> PMID:11507077
- Hat1 (histone aminotransferase 1): Hat1<tm1.1Mrpa>/Hat1<+> PMID:31290578
- Fbxo4 (F-box protein 4): Fbxo4<tm1.1Jadi>/Fbxo4<+> PMID:21911473; Fbxo4<tm1.1Jadi>/Fbxo4<tm1.1Jadi> PMID:21911473
- Cop1 (COP1, E3 ubiquitin ligase): Cop1<Gt(XR0653)1.1Wtsi>/Cop1<Gt(XR0653)1.1Wtsi> PMID:21403399
- Stag1 (STAG1 cohesin complex component): Stag1<Gt(P099A04)Wrst>/Stag1<+> PMID:22415365
- Met (met proto-oncogene, receptor tyrosine kinase): Met<tm1Gvw>/Met<+> PMID:15557554; Met<tm2Gvw>/Met<+> PMID:15557554
- Pinx1 (PIN2/TERF1 interacting, telomerase inhibitor 1): Pinx1<tm1.1Kplu>/Pinx1<+> PMID:21436583

Phenotype: increased histiocytic sarcoma incidence
greater than the expected number of malignant tumors derived from histiocytes in a given population in a given time period
Identifier: MP:0009321
Parent terms: is a increased sarcoma incidence; is a increased lymphoma incidence
